# carbohydrate transport

Organism: Caenorhabditis elegans
Source: Gene Ontology annotations
Aspect: biological process
Evidence codes: IBA biological aspect of ancestor; IEA electronic annotation; ISS sequence or structural similarity

The directed movement of carbohydrate into, out of or within a cell, or between cells, by means of some agent such as a transporter or pore. Carbohydrates are a group of organic compounds based of the general formula Cx(H2O)y.

Genes annotated directly (3):
- mfsd-12 (Major facilitator superfamily domain-containing protein 12): involved in, IEA
- swt-2 (Sugar transporter SWEET;Sugar transporter SWEET1): involved in, IBA
- swt-4 (Sugar transporter SWEET): involved in, IBA

Genes annotated directly: involved in, ISS; IBA (5):
swt-1, swt-3, swt-5, swt-6, swt-7

Further genes annotated to more specific terms (33):
Y39E4B.5 K09C4.1 W06A7.4 F11D5.7 C03B1.13 Y37A1A.3 T19A6.4 aqp-3 Y61A9LA.1 F53H8.3 aqp-7 K08F9.1 F49C12.6 R09B5.11 fdgt-2 Y39B6A.41 R144.6 K09C4.5 K08H10.6 W02D3.4 F11D5.5 K07F5.12 aqp-8 fdgt-1 ZK829.9
aqp-1 C03B1.7 slcf-2 F48E3.2 K09C4.4 C35A11.4 F13B12.2 aqp-2

Identifier: GO:0008643
Parent terms: is a transport
Child terms with annotated genes: carbohydrate transmembrane transport (40)
